Organism: Homo sapiens
Source: DSigDB
Evidence: PubChem bioassay activity

Targets (1):
- CYP19A1 (cytochrome P450 family 19 subfamily A member 1): Potency 54.4827 uM

Compound: Tonalid
